Organism: Homo sapiens
Source: Enrichr library TargetScan microRNA 2017
Set type: predicted targets of a microRNA
Resource: http://www.targetscan.org/

Genes (516):
PRDM16, LINC02908, CD6, LRCH4, UBE2G2, ERLIN2, SMURF1, CNST, CALM3, KIAA0513, DCAF7, FKBP8, SIPA1L3, MTNAP1, SP8, YTHDC1, PRDM7, CDYL2, KDM4C, ADRA1D, AMBRA1, FAM149A, AVP, CEP162, ZC2HC1C,
RPS20, SCML4, RRP1B, RXRA, WWP2, CARD19, SSH1, KCNN3, CALY, GOLGA3, MAP3K14, ATP2B4, PHRF1, GDA, ARHGAP31, CEP170B, TBC1D2B, SEMA3F, DLGAP1, RILPL1, MAFB, KCNMB2, PPARD, FSCN1, PTCHD1,
CERS2, ARAF, GRINA, ZNF264, KPNB1, RRP12, SLC8A3, CALML3, ASPSCR1, XPO7, CGGBP1, SPACA4, RTN3, ZDHHC22, RANBP3, OPRK1, KLF1, DEUP1, RAB11FIP3, ZNF2, GAB4, HELZ2, FAM20B, TTYH3, CLMN,
RERE, PRELID2, NKX3-2, AMPD2, TBC1D12, DNAJC18, SFTPB, LY9, PSD4, PRRG1, METTL2A, DBH, TMSB4X, NIN, FKRP, PTPRF, SLC8A2, SFMBT2, SLC24A4, CBX2, NHLH2, POLR1D, MYO1E, LRRC4B, ATP2B2,
SCRT1, CSF1, MYO1G, RECK, ATP9A, SLC11A2, WNT1, CFAP251, LHX6, GAREM2, RCC1L, LMNA, LINC02897, PLXDC1, PAX7, SLC13A4, MAB21L2, SSTR1, KANSL3, FOXRED2, IGFBP5, ADAR, TTLL5, RTL6, RPS28,
ST6GALNAC3, KIAA0930, TUB, RAB40C, ADCY9, IL20RB, TGFBI, IFI35, SLC1A2, BBS5, COLGALT1, INPP5K, APBB2, ZSCAN10, SNX22, SGO1, COMMD6, UVRAG, KCNQ4, KNDC1, LMNTD1, ZIC1, CCSER2, ISLR2, BRD4,
MYORG, XPNPEP2, SOX12, PDE7A, C1QTNF9, KCNQ3, RAB31, PCDH17, BMP3, LARGE2, DIS3, COL4A3, CDCP1, C5orf47, HOXA13, NXPH4, RBBP8NL, QPCTL, TAOK2, ST3GAL2, CYTH1, CDADC1, ETS1, TAF2, SHC3,
ZNF280B, SSTR5, LY6H, TMSB4XP8, ZNF805, CBFA2T2, DLL3, RTN4R, B4GALT7, CCDC50, ABL2, AFG2A, SLC16A8, GDPD5, CXorf51A, NCS1, LRP12, FNBP1, GRIP2, ARID3B, DGKI, ARPC1A, CLLU1, ILF3, FAM157A,
METTL2B, ALG10B, SNX29, CYP27C1, MZF1, B3GNT6, STX16, PABPC1L2A, MMAA, SRGAP2, XXYLT1, YIF1B, RPP25, RAD18, EEPD1, KIFC2, MTSS2, MAFG, PTP4A3, UNC5C, MTG2, TNFRSF9, ACOXL, CBX5, RAX,
HMGA1, PPM1A, WFS1, CXCR5, CYB561D1, ZDHHC8, TP53I11, GFRA1, MAST4, RET, FBXO21, DLGAP4, LZTS1, PRELP, OSMR, RANGAP1, GAS7, CNOT6L, GGA3, ADCY1, PABPC1L2B, RDH13, MRI1, FBRSL1, FAM228A,
TNS4, ZNF148, VASH1, HEPHL1, CALCOCO2, DLGAP2, CMIP, POMT2, CLDN3, LARP4B, KRT86, TRIM38, CDK9, KIF21B, SMCR8, KCNC1, MMAB, C1orf210, ADARB2, FXYD1, SLC6A17, TAMALIN, SMPD4, POLM, NADK,
TULP4, SLC24A3, ANKRD52, PIM3, WIZ, MARK2, FOXP4, AP2B1, GNG7, STC2, PRR14L, ELAVL1, RREB1, NEDD9, ATP11A, SHISA7, MNT, ZBTB42, TBR1, DCTN5, GDF10, NSD1, PRKCA, BORCS8, GPR62,
CMTM5, PDK3, MAP3K3, YAF2, NRARP, SEMA6B, BRIP1, GBP5, BACE2, JPH4, SPOCK1, SYT13, MDGA1, CACNA2D2, IRF4, SAMD4A, FTO, INPP5B, GMEB2, WNT4, CHFR, CCDC93, ABLIM2, CACTIN, SNX11,
NDOR1, BET1L, CTDSP2, ADCYAP1R1, KCTD19, FBXL16, PTGER3, SACK1H, SZRD1, DHX37, EIF2S2, FCGRT, MAN1B1, OLFML2A, C5orf15, GYS1, VAX1, MPZ, HAND2, ACTR8, RPH3AL, GRB7, ADGRG5, PRDM12, C1QL3,
HIC2, WWOX, PPIB, DNAAF8, FAM219A, HES2, AK3, MTFMT, PHOX2A, PTPN1, SLC44A2, MEF2A, CIT, DTNA, SHANK3, PRF1, MYADML2, DPP9, TMEM184A, GRK2, ZNF853, TFDP2, PTGDS, CACNG4, ST6GAL2,
LIN7C, PARS2, ZNF740, KLF15, OTUD5, SDC3, CYP17A1, TRAF7, NUDT15, RASD2, SEMA4C, HSPA12B, HCK, LINC02693, PROSER2, C14orf93, ELAPOR1, TRIL, TMEM154, PITPNB, EPB41L4A, CNTF, MTRF1L, KBTBD2, KPNA4,
TRPM3, GNA12, POLR3A, TBL1X, PTPRZ1, AMER3, CNTN2, TIMM10B, UBE2QL1, DAND5, TSPEAR, CNNM2, CEBPA, VPS39, C1QTNF8, CTIF, ANKH, PLXNA4, PSAPL1, RAB3B, CCR7, LAD1, EPB41L1, MED31, SYCE1L,
HAPLN3, CEACAM3, TGM2, SLC16A5, GPC1, PLAC4, ZNF784, RUNDC3B, ATP5F1D, HOXB5, RNF213, SLC36A3, DDA1, LRCH1, ZFAND3, PDGFRA, WWC2, SLC39A3, DPF1, STK36, LRRC27, MTMR3, SPRED1, POLDIP2, VPS13C,
CCDC140, HDLBP, SUDS3, HIPK2, HS6ST3, ESPN, FOXK1, VPS28, ACSBG1, IL6R, LYLDT1, DUXA, NAV3, PNCK, ANK1, CNN2, DRC1, SEC14L2, LBX2, SLC17A9, HTR4, SPIRE1, INPP4A, MARCHF3, AHNAK2,
BCR, IRX4, SIGLEC8, CBX4, MMP17, CCNDBP1, USH1G, STK38, FAH, CDH23, MVB12B, PRDM9, FSD1, CRTC1, FAM171A1, ZNF461, ZNF827, VPS37B, FAM193A, TBC1D22A, IGHMBP2, KCNJ4, ELL, CELF5, GPER1,
CRTC3, LHFPL2, OLIG1, UQCR11, CNBP, ARHGAP27, TP53INP1, CPM, FHL3, CLYBL, ARPP19, MELTF, VIPR2, ATAD3C, CHST15, VCL

Gene set: hsa-miR-4730
